Organism: Homo sapiens
Source: Enrichr library Rummagene transcription factors
Set type: gene sets mined from supplementary tables of open-access papers
Resource: https://rummagene.com/

Genes (24):
ZNF217 TTF1 TSC1 TPMT ZNF703 TP63 TUBB3 VHL TSC2 XPC TYMS YAP1 VAMP2 CCN6 VEGFA XRCC2 WRN WT1 WAS XPA U2AF1 XRCC1 UGT1A1 TSHR

Set: PMC10134361-CAM4-12-8083-s004.docx-0-TP53 TP53
Study: PMC10134361
